Organism: Homo sapiens
Source: DGIdb

Targets (16):
- TUBB2B (tubulin beta 2B class IIb): inhibitor; ChEMBL
- TUBA1A (tubulin alpha 1a): inhibitor; ChEMBL
- TUBB4A (tubulin beta 4A class IVa): inhibitor; ChEMBL
- EDNRB (endothelin receptor type B): binder; ChEMBL
- TUBB4B (tubulin beta 4B class IVb): inhibitor; ChEMBL
- TUBB2A (tubulin beta 2A class IIa): inhibitor; ChEMBL
- TUBB8 (tubulin beta 8 class VIII): inhibitor; ChEMBL
- TUBA4A (tubulin alpha 4a): inhibitor; ChEMBL
- TUBA3E (tubulin alpha 3e): inhibitor; ChEMBL
- TUBA1B (tubulin alpha 1b): inhibitor; ChEMBL
- TUBA1C (tubulin alpha 1c): inhibitor; ChEMBL
- TUBA3C (tubulin alpha 3c): inhibitor; ChEMBL
- TUBB3 (tubulin beta 3 class III): inhibitor; ChEMBL
- TUBB6 (tubulin beta 6 class V): inhibitor; ChEMBL
- TUBB1 (tubulin beta 1 class VI): inhibitor; ChEMBL
- TUBB (tubulin beta class I): inhibitor; ChEMBL

Compound: RG-7636
